# nucleotide-binding domain, leucine rich repeat containing receptor signaling pathway

Organism: Homo sapiens
Source: Gene Ontology annotations
Aspect: biological process
Evidence codes: IMP mutant phenotype; TAS traceable author statement

The series of molecular signals initiated by a ligand binding to a nucleotide-binding domain, leucine rich repeat containing receptor (NLR), and ending with the regulation of a downstream cellular process. NLRs are cytoplasmic receptors defined by their tripartite domain architecture that contains: a variable C-terminus, a middle nucleotide-binding domain, and a LRR domain that is variable in the repeats composition and number.

Genes annotated directly (1):
- RNF34 (ring finger protein 34): involved in, IMP PMID:25012219

Genes annotated directly: involved in, TAS (5):
TNFAIP3, MAP3K7, MAP2K6, ITCH, CYLD

Further genes annotated to more specific terms (10):
- INAVA (innate immunity activator)
- RIPK2 (receptor interacting serine/threonine kinase 2)
- IRF5 (interferon regulatory factor 5)
- XIAP (X-linked inhibitor of apoptosis)
- OTULIN (OTU deubiquitinase with linear linkage specificity)
- RELA (RELA proto-oncogene, NF-kB subunit)
- NOD2 (nucleotide binding oligomerization domain containing 2)
- IRGM (immunity related GTPase M)
- NOD1 (nucleotide binding oligomerization domain containing 1)
- LACC1 (laccase domain multifunctional purine nucleosidase 1)

Identifier: GO:0035872
Synonyms: NLR signaling pathway; nucleotide-binding domain leucine-rich repeat containing receptor signaling pathway; nucleotide-binding domain, leucine rich repeat containing receptor signal transduction; nucleotide-binding domain, leucine rich repeat containing receptor signal transduction pathway; nucleotide-binding domain, leucine rich repeat containing receptor signalling pathway
Parent terms: is a cytoplasmic pattern recognition receptor signaling pathway
Child terms with annotated genes: nucleotide-binding oligomerization domain containing 1 signaling pathway (3); nucleotide-binding oligomerization domain containing 2 signaling pathway (9)
